# rhythmic behavior

Organism: Bos taurus
Source: Gene Ontology annotations
Aspect: biological process
Evidence codes: IEA electronic annotation

The specific behavior of an organism that recur with measured regularity.

Genes annotated directly (1):
- KCNQ1 (potassium voltage-gated channel subfamily Q member 1): involved in, IEA

Further genes annotated to more specific terms (14):
NCOA2, GPR157, BLOC1S6, GPR176, BTBD9, TP53, PLN, C1H3orf70, USP2, CIART, EGR1, ID2, KCNMA1, HCRTR2

Identifier: GO:0007622
Synonyms: rhythmic behavioral response to stimulus; rhythmic behaviour; rhythmic behavioural response to stimulus
Parent terms: is a behavior
Child terms with annotated genes: circadian behavior (14)
